Transcription factor: MSX2 (msh homeobox 2)
Species: Homo sapiens
Database: ChEA3 tissue library, brain
Content: genes co-expressed with the factor in samples of this tissue

Co-expressed genes (300):
RPL14, ID1, ID3, RPS26, AC006386.1, AC012005.1, RPS17, RPL11, RPS21, CTB-63M22.1, HINT1, RP11-621K7.1, ID2, RPL24, RPS8, RPS4XP22, RPL12, RP11-36C20.1, RPS23, IFITM2, BTF3, RPS20, RPL36AL, RPL38, RPL32,
OLIG3, RPL22, RPL36, RPL13, RPL10A, RPL35A, RPL6, RARRES2, TYMS, RPL12P38, RPLP2, CTD-2248H3.1, RPL17, RP11-452G18.2, RPL35, RPS13, ZNF90, NACA, SERF2, RPS7, RPL31, RPS12P5, RPL18, RP11-314A20.1, SNRPF,
RPS10, SLC25A6, RPS12, NACA4P, ANP32B, RPL27, FAM110A, MDK, RPL17-C18orf32, ISYNA1, RPSA, RPS2, PSMA7, RPL23, RPS6, COX7C, RPS16, RPL37, RP11-290O12.1, BRI3, RPS4X, RPLP0P2, TMA7, SLC25A6P1, AC018738.2,
AC010970.2, AC090498.1, AC016739.2, RP3-476K8.4, RPS18, FAU, RPL23A, RPL13A, EIF5AL1, RPL30, ATP5MG, SNRPD1, LRRC75A, GATC, RPL28, RP11-691N7.6, RP11-864N7.2, RANBP1, RPL37A, BOLA2, RPS19, IGKV6D-41, RPL7A, LOC102724594, RP11-762N20.1,
UBE2I, RP11-265D20.1, RP11-168P6.2, AC097499.2, RP4-630C24.1, PTBP1, NR2F2, OR2A41P, RP11-317O24.3, KRT8P6, ATP5F1AP2, RP11-357E16.1, DBET, RP11-38O23.7, TPSP2, RP11-63N3.2, CTC-233O10.1, RAD9A, LOC401913, TKT, OR10AG1, AC006499.7, RP4-663N10.3, RP11-552J9.13, RP5-891H21.1,
RP11-723C11.2, AC013268.4, DUX4L12, RPLP1, RP11-815I9.3, SLC25A1P4, RFPL4AP5, AC009969.1, PIEZO1P1, NPAP1P7, IGKV6D-21, NDUFB2P1, RP11-529A4.10, IGLVVI-22-1, RP11-280K24.6, ZNF861P, TRAJ59, UBA52, RP5-862K6.4, RP11-23B5.2, AC074033.1, RP11-489M13.2, UBE2V1P4, RP11-485B17.3, RP11-379I19.2,
RP11-192B18.1, RP11-541G7.4, ZNF736P4Y, RP11-501H19.2, RP11-111E14.2, OR5H5P, RP11-324E6.4, RP4-555N2.4, RP11-138A23.1, SNRPGP16, AC004062.2, PGBD4P6, GS1-388B5.8, TRIM60P10Y, RP11-775E10.1, RP11-45D17.1, IGKV1D-42, SYF2P1, MAGEB5, RP11-413N13.1, RP5-1014O16.9, RP11-616M22.10, GU182353.5, GU182355.5, AC005042.1,
AC006499.9, AC008622.1, AC010518.2, AC011380.1, AC012363.1, AC016734.1, AC022210.1, AC026449.1, AC055866.1, AC063956.1, AC063956.2, AC069499.1, AC073130.2, AC098784.1, AC104581.1, AC105009.1, AL135842.1, AL138751.1, AL158839.1, AL162426.1, AL356135.1, AP001888.1, CH17-184J24.5, CR759815.1, CR847794.1,
CT476828.15, CT476828.7, CT476828.8, GU182339.12, GU182339.6, GU182343.5, GU182347.12, GU182352.6, GU182354.3, GU182354.5, GU182358.3, IGHD1-1, IGHD1-14, IGHD1-20, IGHD1-26, IGHD1-7, IGHD1OR15-1A, IGHD1OR15-1B, IGHD2-15, IGHD2-2, IGHD2-21, IGHD2-8, IGHD3-16, IGHD3-22, IGHD3-3,
IGHD3-9, IGHD4-11, IGHD4-17, IGHD4-23, IGHD4-4, IGHD4OR15-4A, IGHD4OR15-4B, IGHD5-12, IGHD5-18, IGHD5-24, IGHD5-5, IGHD5OR15-5A, IGHD5OR15-5B, IGHD6-13, IGHD6-19, IGHD6-25, IGHD6-6, IGHD7-27, IGHVIII-22-2, MICG, NMTRS-TGA3-1, RP1-66C13.2, RP11-145M9.2, RP11-157B13.10, RP11-324E6.8,
RP11-467N20.8, RP4-655C5.7, RP6-166C19.18, RP6-166C19.23, TEX28P1, TEX28P2, TRBD1, TRDD1, TRDD2, TRDD3, USP9YP24, VN1R105P, WI2-1043J20.1, XXBAC-BCX105G6.11, ZNF736P12Y, IGHJ1P, IGHD2OR15-2A, IGHD2OR15-2B, IGLV3-30, ELOCP12, ELOCP6, RP11-1437A8.2, GU182360.3, RP11-586K12.7, IGKV2-36,
RP11-395E19.5, KRT18P53, AL049872.1, AC018902.1, RP11-564H18.1, TSPY16P, AC007322.5, REXO1L9P, CH17-184J24.3, CH17-184J24.4, CH17-220P3.1, CH17-220P3.2, CH17-220P3.3, RP5-1021I20.7, RP11-453N3.7, MTND1P1, TRBJ2-1, RP11-468N14.3, TSPY18P, TSPY19P, CTD-3216D2.4, RP11-651H2.1, TSPY21P, ELOCP35, RP11-552E4.4
